# Megakaryocytes

Organism: Homo sapiens
Source: xCell

Signature 1 from BLUEPRINT (9):
- RUFY1 (RUN and FYVE domain containing 1)
- HTR2A (5-hydroxytryptamine receptor 2A)
- GP1BA (glycoprotein Ib platelet subunit alpha)
- ARHGAP6 (Rho GTPase activating protein 6)
- CLEC1B (C-type lectin domain family 1 member B)
- PF4V1 (platelet factor 4 variant 1)
- GP6 (glycoprotein VI platelet)
- SELP (selectin P)
- MPL (MPL proto-oncogene, thrombopoietin receptor)

Signature 2 from BLUEPRINT (9):
- ANXA3 (annexin A3)
- ARHGAP6 (Rho GTPase activating protein 6)
- CLEC1B (C-type lectin domain family 1 member B)
- GP1BA (glycoprotein Ib platelet subunit alpha)
- MPL (MPL proto-oncogene, thrombopoietin receptor)
- NCKAP1 (NCK associated protein 1)
- PF4V1 (platelet factor 4 variant 1)
- SELP (selectin P)
- TUBB1 (tubulin beta 1 class VI)

Signature 3 from BLUEPRINT (8):
- ARHGAP6 (Rho GTPase activating protein 6)
- SELP (selectin P)
- CLEC1B (C-type lectin domain family 1 member B)
- GP1BA (glycoprotein Ib platelet subunit alpha)
- MPL (MPL proto-oncogene, thrombopoietin receptor)
- TUBB1 (tubulin beta 1 class VI)
- LRP2BP (LRP2 binding protein)
- ANXA3 (annexin A3)

Signature 1 from NOVERSHTERN (9):
- SELP (selectin P)
- PF4V1 (platelet factor 4 variant 1)
- VWF (von Willebrand factor)
- KALRN (kalirin RhoGEF kinase)
- RGS6 (regulator of G protein signaling 6)
- GP6 (glycoprotein VI platelet)
- HBD (hemoglobin subunit delta)
- GP1BA (glycoprotein Ib platelet subunit alpha)
- CLEC1B (C-type lectin domain family 1 member B)

Signature 2 from NOVERSHTERN (10):
- CLEC1B (C-type lectin domain family 1 member B)
- GP1BA (glycoprotein Ib platelet subunit alpha)
- GP6 (glycoprotein VI platelet)
- HBD (hemoglobin subunit delta)
- KALRN (kalirin RhoGEF kinase)
- PF4V1 (platelet factor 4 variant 1)
- RGS6 (regulator of G protein signaling 6)
- SELP (selectin P)
- TUBB1 (tubulin beta 1 class VI)
- VWF (von Willebrand factor)

Signature 3 from NOVERSHTERN (8):
CLEC1B GP1BA GP6 KALRN PF4V1 RGS6 SELP VWF
